RecQ family helicase-topoisomerase III complex (GO:0031422)
Homo sapiens, miEAA, GO Annotations indirect mature

microRNAs (42):
hsa-miR-624-5p hsa-miR-4524b-3p hsa-miR-5571-5p hsa-miR-6823-5p hsa-miR-215-5p hsa-miR-3190-3p hsa-miR-192-5p hsa-miR-222-3p hsa-miR-1976 hsa-miR-573 hsa-miR-6715b-5p hsa-miR-26b-5p hsa-miR-4324 hsa-miR-4722-3p hsa-miR-6791-3p hsa-miR-4645-3p hsa-miR-4483 hsa-miR-6727-3p hsa-miR-1200 hsa-miR-4269 hsa-miR-548at-5p hsa-miR-3127-5p hsa-miR-193b-3p hsa-miR-6747-3p hsa-miR-6829-3p
hsa-miR-3934-3p hsa-miR-4742-5p hsa-miR-4795-5p hsa-miR-4529-5p hsa-miR-4480 hsa-miR-4692 hsa-miR-3616-5p hsa-miR-544b hsa-miR-101-3p hsa-miR-320a-3p hsa-miR-660-3p hsa-miR-3187-3p hsa-miR-6869-5p hsa-miR-1293 hsa-miR-6854-5p hsa-miR-4279 hsa-miR-4514
